autosomal recessive nonsyndromic deafness 122
Drosophila melanogaster, Alliance of Genome Resources disease annotations

An autosomal recessive nonsyndromic deafness characterized by postnatal onset of sensorineural hearing loss, affecting high frequencies first and progressing to deficits in all frequencies, that results in deafness by the second or third decade and has material basis in compound heterozygous mutation in the TMTC4 gene on chromosome 13q32.

Identifier: DOID:0070669
Synonyms: DEAFNESS, AUTOSOMAL RECESSIVE 122; DFNB122; HEARING LOSS, AUTOSOMAL RECESSIVE 122
Parent terms: is a autosomal recessive nonsyndromic deafness
Evidence codes: IEA electronic annotation

Associated genes (1):
- Tmtc4 (Transmembrane O-mannosyltransferase targeting cadherins 4): implicated via orthology, IEA based on TMTC4 (Hsa), Tmtc4 (Mmu)
